Organism: Rattus norvegicus
Source: Gene Ontology annotations
Aspect: cellular component
Evidence codes: IBA biological aspect of ancestor; IEA electronic annotation; ISO sequence orthology; ISS sequence or structural similarity

Genes annotated directly (5):
- Pik3ca (phosphatidylinositol-4,5-bisphosphate 3-kinase, catalytic subunit alpha): part of, IBA; IEA; ISO
- Pik3cd (phosphatidylinositol-4,5-bisphosphate 3-kinase, catalytic subunit delta): part of, IEA; ISO
- Pik3r1 (phosphoinositide-3-kinase regulatory subunit 1): part of, ISS; IBA; ISO
- Pik3r2 (phosphoinositide-3-kinase regulatory subunit 2): part of, IBA; ISO
- Pik3r3 (phosphoinositide-3-kinase regulatory subunit 3): part of, IBA

Genes annotated directly: part of, ISO (4):
- Pik3r5 (phosphoinositide-3-kinase, regulatory subunit 5)
- Pik3cb (phosphatidylinositol-4,5-bisphosphate 3-kinase, catalytic subunit beta)
- Pik3cg (phosphatidylinositol-4,5-bisphosphate 3-kinase, catalytic subunit gamma)
- Pik3r6 (phosphoinositide-3-kinase, regulatory subunit 6)

GO term: phosphatidylinositol 3-kinase complex, class IA
A class I phosphatidylinositol 3-kinase complex that possesses 1-phosphatidylinositol-4-phosphate 3-kinase activity; comprises a catalytic class IA phosphoinositide 3-kinase (PI3K) subunit and an associated SH2 domain-containing regulatory subunit that is a member of a family of related proteins often called p85 proteins. Through the interaction with the SH2-containing adaptor subunits, Class IA PI3K catalytic subunits are linked to tyrosine kinase signaling pathways.
Identifier: GO:0005943
Synonyms: 1-phosphatidylinositol-4-phosphate 3-kinase, class IA complex; 1-phosphatidylinositol-4-phosphate kinase, class IA complex; class IA PI3K complex; phosphoinositide 3-kinase complex, class IA
Parent terms: is a phosphatidylinositol 3-kinase complex, class I
